GO term: protein-membrane adaptor activity
Species: Xenopus laevis
Database: Gene Ontology annotations
Description: The binding activity of a molecule that brings together a protein or a protein complex with a membrane, either via membrane lipid binding or by interacting with a membrane protein, to establish or maintain the localization of the protein, protein complex or organelle.
Identifier: GO:0043495
Synonyms: protein membrane adaptor; protein membrane adaptor activity
Parent terms: is a protein-macromolecule adaptor activity
Aspect: molecular function
Evidence codes: IEA electronic annotation; ISS sequence or structural similarity

Genes annotated directly (3):
- rapsn.L (receptor associated protein of the synapse L homeolog): enables, IEA
- rapsn.S (receptor associated protein of the synapse S homeolog): enables, IEA
- lamtor1.S (late endosomal/lysosomal adaptor, MAPK and MTOR activator 1 S homeolog): enables, ISS

Shown not to apply (1):
- tpr.S (translocated promoter region, nuclear basket protein S homeolog): enables, ISS
